Phenotype: normal actin cytoskeleton organization
Species: Schizosaccharomyces pombe
Database: PomBase single-locus phenotype annotations
Description: A cellular process phenotype observed in the vegetative growth phase of the life cycle in which actin cytoskeleton organization is normal (i.e. indistinguishable from wild type). Actin cytoskeleton organization is the assembly, arrangement of constituent parts, or disassembly of cytoskeletal structures comprising actin filaments and their associated proteins.
Identifier: FYPO:0001366
Synonyms: normal actin cytoskeleton organisation; normal actin cytoskeleton organization during vegetative growth
Parent terms: is a normal cellular process during vegetative growth
Child terms with annotated genes: normal actomyosin contractile ring assembly (37); normal rate of actin cable retrograde transport (1); normal rate of actin filament-based movement (2); normal rate of protein exchange in actomyosin contractile ring (1); normal onset of actomyosin contractile ring assembly (10); normal onset of actomyosin contractile ring contraction (3); normal actin filament depolymerization (1); normal rate of actin cortical patch localization (1); normal Arp2/3 complex-mediated actin nucleation (1)

Genes whose perturbation gives this phenotype (8):
- lsk1 (P-TEFb-associated cyclin-dependent protein kinase Lsk1): lsk1delta (deletion, microscopy) PMID:15537703
- ank1 (ankyrin repeat-containing protein): ank1delta (deletion, microscopy) PMID:37531259
- tip1 (CLIP170 family protein Tip1): tip1delta (deletion, microscopy) PMID:11007487
- rgf3 (RhoGEF for Rho1, Rgf3): lad1-1 (amino_acid_mutation, Not assayed or wild type, cell growth assay) PMID:16291723
- rgf1 (RhoGEF family guanine nucleotide exchange factor Rgf1): rgf1delta (deletion, cell growth assay) PMID:16421249
- aip1 (actin cortical patch component Aip1): aip1delta (deletion, microscopy) PMID:25451933
- fus1 (formin Fus1): fus1-B20 (unknown, Not assayed or wild type, microscopy) PMID:9606213; fus1::ura4+ (disruption, Not assayed or wild type, microscopy) PMID:9606213
- gmf1 (actin regulatory protein gmf1): gmf1delta (deletion, microscopy) PMID:20517925

Further genes annotated to more specific terms (48):
tea4, gef1, for3, trs120, arc5, pom1, myo2, rng3, cdc15, cdc42, myo51, sid2, sbg1, arp3, dhc1, myp2, bgs1, pxl1, pkd2, mid1, cdc8, sid4, spg1, cdc14, acp2,
rng2, rlc1, cdc16, sds23, imp2, blt1, sec8, clp1, efr3, sty1, mto1, myo1, cdc7, wsp1, mob1, fic1, gef2, nda3, sid1, dlc1, scd1, cdc12, cdc11
